impaired skeletal muscle contractility
Rattus norvegicus, Rat Genome Database, Mammalian Phenotype annotations

inability or reduced ability of the skeletal muscle to shorten or to develop increased tension

Identifier: MP:0002841
Synonyms: impaired striated muscle contractility
Parent terms: is a impaired muscle contractility

Genes whose perturbation gives this phenotype (1):
- Cacna1f (calcium voltage-gated channel subunit alpha1 F): PMID:25748727
